Organism: Danio rerio
Source: Alliance of Genome Resources disease annotations
Evidence codes: IEA electronic annotation

Associated genes (9):
- cat (catalase): marker via orthology, IEA based on CAT (Hsa)
- ccne1 (cyclin E1): implicated via orthology, IEA based on CCNE1 (Hsa)
- cyp1b1 (cytochrome P450 family 1 subfamily B member 1): marker via orthology, IEA based on Cyp1b1 (Rno)
- fgfr3 (fibroblast growth factor receptor 3): implicated via orthology, IEA based on FGFR3 (Hsa)
- ksr1a (kinase suppressor of ras 1a): implicated via orthology, IEA based on KSR1 (Hsa)
- ksr1b (kinase suppressor of ras 1b): implicated via orthology, IEA based on KSR1 (Hsa)
- mxi1 (max interactor 1, dimerization protein): implicated via orthology, IEA based on Mxi1 (Rno)
- tnfa (tumor necrosis factor a (TNF superfamily, member 2)): implicated via orthology, IEA based on TNF (Hsa)
- tnfb (tumor necrosis factor b (TNF superfamily, member 2)): implicated via orthology, IEA based on TNF (Hsa)

Further genes annotated to more specific terms (1):
erbb2

Disease: breast adenocarcinoma
A breast carcinoma that originates in the milk ducts and/or lobules (glandular tissue) of the breast.
Identifier: DOID:3458
Synonyms: adenocarcinoma of breast; adenocarcinoma of the breast; mammary adenocarcinoma
Parent terms: is a adenocarcinoma; is a breast carcinoma
Child terms with annotated genes: mammary Paget's disease (1)
